Mixed lineage kinase 2 (MAP3K10)
Therapeutic Target Database, literature-reported target

Gene: MAP3K10
Synonyms: Protein kinase MST; Mitogen-activated protein kinase kinase kinase 10; MST; MLK2
Class: Kinase
EC number: EC 2.7.11.25
Function: Activates the JUN N-terminal pathway.

Drugs by highest clinical status
Investigative: CEP1348 (inhibitor); CEP-6331 (inhibitor); CEP-5104 (inhibitor); URMC-099 (inhibitor)
